microRNA set: Trim28
Species: Mus musculus
Database: miEAA, TransmiR Transcription factors precursor

microRNAs (83):
- mmu-mir-7019
- mmu-mir-5104b
- mmu-mir-21a
- mmu-mir-3084-1
- mmu-mir-132
- mmu-mir-192
- mmu-mir-335
- mmu-mir-5125
- mmu-mir-124-3
- mmu-mir-664
- mmu-mir-182
- mmu-mir-5135
- mmu-mir-6948
- mmu-mir-3062
- mmu-mir-7218
- mmu-let-7j
- mmu-mir-6916
- mmu-mir-6970
- mmu-mir-7000
- mmu-mir-486a
- mmu-mir-6546
- mmu-mir-7229
- mmu-mir-6904
- mmu-mir-483
- mmu-mir-6364
- mmu-mir-6984
- mmu-mir-330
- mmu-mir-6938
- mmu-mir-7216
- mmu-mir-8106
- mmu-mir-5621
- mmu-mir-6994
- mmu-mir-212
- mmu-mir-8090
- mmu-mir-5624
- mmu-mir-8117
- mmu-mir-9718
- mmu-mir-96
- mmu-mir-122b
- mmu-mir-194-2
- mmu-mir-6241
- mmu-mir-675
- mmu-mir-7004
- mmu-mir-3099
- mmu-mir-7687
- mmu-mir-7034
- mmu-mir-8097
- mmu-mir-8105
- mmu-mir-12197
- mmu-mir-204
- mmu-mir-9b-3
- mmu-mir-7055
- mmu-mir-709
- mmu-mir-6236
- mmu-mir-3473g
- mmu-mir-5107
- mmu-mir-6929
- mmu-mir-6900
- mmu-mir-9-3
- mmu-mir-6993
- mmu-mir-7663
- mmu-mir-183
- mmu-mir-378d
- mmu-mir-3473c
- mmu-mir-7081
- mmu-mir-1904
- mmu-mir-5620
- mmu-mir-7115
- mmu-mir-3063
- mmu-mir-504
- mmu-mir-6996
- mmu-mir-7217
- mmu-mir-5103
- mmu-mir-6971
- mmu-mir-6374
- mmu-mir-6944
- mmu-mir-7672
- mmu-mir-1983
- mmu-mir-101c
- mmu-mir-7044
- mmu-mir-193b
- mmu-mir-5131
- mmu-mir-760
